Set: mmachc
Organism: Homo sapiens
Source: Harmonizome dataset GeneRIF Biological Term Annotations
Set type: biological term
Association: gene-biological term associations from literature-supported statements describing functions of genes
Measurement: association by literature curation
methylmalonic aciduria (cobalamin deficiency) cblC type, with homocystinuria. The exact function of the protein encoded by this gene is not known, however, its C-terminal region shows similarity to TonB, a bacterial protein involved in energy transduction for cobalamin (vitamin B12) uptake. Hence, it is postulated that this protein may have a role in the binding and intracellular trafficking of cobalamin. Mutations in this gene are associated with methylmalonic aciduria and homocystinuria type cblC. [provided by RefSeq, Oct 2009] (NCBI Entrez Gene Database, 25974)

Genes (3):
MMADHC, MTR, MMACHC
